Regulator (lncRNA or gene): Hmrhl
Species: Homo sapiens
Database: LncTarD

Negatively regulated targets (3):
- PDGFRB (platelet derived growth factor receptor beta): Leukemia, cell proliferation(+);cell migration(+);cell invasion(+); PMID 34734184
- TP53 (tumor protein p53): Leukemia, cell proliferation(+);cell migration(+);cell invasion(+); PMID 34734184
- ZIC1 (Zic family zinc finger 1): Leukemia, cell proliferation(+);cell migration(+);cell invasion(+); PMID 34734184
